Organism: Homo sapiens
Source: miEAA, miRPathDB GO Molecular function mature

microRNAs (1):
hsa-miR-5681b

microRNA set: glycolipid binding
